# mmu-miR-3962

Organism: Mus musculus
Source: DIANA-TarBase v9

Targets supported by HITS-CLIP (2):
Kmt2a Rock1
